Organism: Homo sapiens
Source: Comparative Toxicogenomics Database

Marker or mechanism genes (215):
- ACE2: PMID 25973029
- AVPR2: PMID 12145768
- EDNRA: PMID 28095452
- MIR96: PMID 36071497
- PNPLA2: PMID 35218467
- MIR660 (microRNA 660): PMID 36071497
- AVP: PMID 18179782
- PCAT14: PMID 36071497
- MAPK10: PMID 36071497
- MIR409: PMID 36071497
- MIR642A (microRNA 642a): PMID 36071497
- MIR6125: PMID 36071497
- ADRB3: PMID 15009959, 17440824
- MIR6893: PMID 36071497
- FBLN5: PMID 12189163
- TP53: PMID 21284947
- MIR6769B: PMID 36071497
- NOS3: PMID 19168511, 20304815
- KRASP1: PMID 36071497
- MIR107: PMID 36071497
- TNF: PMID 15135663, 15231041, 17337591, 18034274, 29959987
- PDGFRA: PMID 28347583
- MIR3135B: PMID 36071497
- NPPA: PMID 11136700, 16101196, 1647690, 8112904
- PTH: PMID 17162251
- KAT8: PMID 27768893
- MYOC: PMID 36071497
- CYBB: PMID 20304815
- MIR532: PMID 36071497
- BAMBI: PMID 29394407
- EDNRB: PMID 28095452
- MIR342: PMID 36071497
- MIR144 (microRNA 144): PMID 36071497
- MIR6132: PMID 36071497
- HOXA11-AS: PMID 36071497
- PCK1: PMID 26670611
- MX1: PMID 36071497
- MIR374A: PMID 36071497
- SOX4: PMID 29394407
- PRKAR2B (protein kinase cAMP-dependent type II regulatory subunit beta): PMID 26670611
- MSTN: PMID 16968467
- APOC1: PMID 26670611
- MIR150: PMID 36071497
- NOX1: PMID 20304815
- PON1: PMID 26670611
- CIDEA: PMID 26670611
- TXNRD1: PMID 36071497
- XDH: PMID 19933411
- CRP: PMID 16360360
- MIR26B: PMID 36071497
- MIR18A: PMID 36071497
- MIR210 (microRNA 210): PMID 36071497
- MIR30B: PMID 36071497
- OLR1: PMID 22352330
- PTGS2: PMID 20304815
- MIR4485 (microRNA 4485): PMID 36071497
- FASN: PMID 26670611
- SOD1: PMID 20304815
- MAP2K1: PMID 36071497
- MIR15B: PMID 36071497
- MIR5189: PMID 36071497
- ADRA2C (adrenoceptor alpha 2C): PMID 12374873
- MIR18B: PMID 36071497
- ACACA: PMID 26670611
- RBP4: PMID 26670611
- FIP1L1: PMID 28347583
- CCN2: PMID 17229371
- PEBP1 (phosphatidylethanolamine binding protein 1): PMID 26670611
- H19: PMID 36071497
- ZEB2-AS1: PMID 36071497
- MIR664B: PMID 36071497
- AGT (angiotensinogen): PMID 12025466, 1330361, 20811386
- HMGCS2 (3-hydroxy-3-methylglutaryl-CoA synthase 2): PMID 36071497
- GATM: PMID 16820567, 36071497
- ACE: PMID 18586661
- MIR106B: PMID 36071497
- SLC9A1: PMID 19027022
- MIR6785: PMID 36071497
- MIR20A: PMID 36071497
- MIR193B: PMID 36071497
- MIR942 (microRNA 942): PMID 36071497
- TUBB: PMID 16155095
- VEGFA: PMID 15732037, 15880336
- GRK2: PMID 26670611
- MIR93: PMID 36071497
- ATP2A1: PMID 19776660
- MIR4721: PMID 36071497
- CDKN2B-AS1: PMID 36071497
- CSF3: PMID 15585077
- MIRLET7I: PMID 36071497
- MIR98 (microRNA 98): PMID 36071497
- CXCL8: PMID 29959987
- MIR23A: PMID 36071497
- EDN1: PMID 11136700, 11707688, 16360360, 16762801, 7967349
- PTGS1: PMID 20304815
- TNFRSF1A (TNF receptor superfamily member 1A): PMID 16360360
- ADRB1: PMID 12374873, 14502278, 15816327, 21516734, 7586371
- MIR8485: PMID 36071497
- IL1B: PMID 15135663
- PCGEM1: PMID 36071497
- MIR191: PMID 36071497
- PAMR1: PMID 28751527
- PDPK1: PMID 19429709
- RETN: PMID 26670611
- ITGB1: PMID 11884376
- MIR21: PMID 36071497
- POMC (proopiomelanocortin): PMID 3026683, 8277081
- MIRLET7G (microRNA let-7g): PMID 36071497
- MIR5787: PMID 36071497
- EPHX2: PMID 18443590
- ACADS: PMID 30827304
- SNCA: PMID 36071497
- IL6: PMID 15135663, 16360360
- MIR4732: PMID 36071497
- LRRC10: PMID 36071497
- MIR133A2: PMID 28751527
- MIR574: PMID 36071497
- MIR145: PMID 36071497
- MIR140: PMID 36071497
- ACLY: PMID 26670611
- ADIPOQ: PMID 19367012, 26670611
- HMOX1: PMID 22352330
- TRPM4: PMID 33594499
- TMEM71: PMID 36071497
- PPARG: PMID 26670611
- MIR148A: PMID 36071497
- MIR6869: PMID 36071497
- INS: PMID 15628829
- SPHKAP: PMID 36071497
- CHDH: PMID 36071497
- AGTR1: PMID 17208988, 18214293, 18586661
- ALDH1A7: PMID 26670611
- ALB: PMID 11771600
- ELOVL6: PMID 26670611
- MIR454: PMID 36071497
- SOD3: PMID 20304815
- GDF15: PMID 20855664
- NOX4: PMID 20304815
- ABCG2: PMID 36071497
- CXCL2 (C-X-C motif chemokine ligand 2): PMID 22352330
- GPX4: PMID 20304815
- HTR2B: PMID 19023134
- MIR378F: PMID 36071497
- MIR126: PMID 36071497
- OGDHL: PMID 36071497
- ARG2: PMID 36071497
- MIR15A: PMID 36071497
- ATP1A3 (ATPase Na+/K+ transporting subunit alpha 3): PMID 18418421
- CCL2: PMID 29959987
- MIR361: PMID 36071497
- PPARGC1A: PMID 19808358, 22503866
- NPPB: PMID 11136700, 11279304, 12628948, 15732037, 15860969
- PIK3CG: PMID 12963636
- MTHFD2: PMID 36071497
- IFIT3: PMID 36071497
- MIR19A: PMID 36071497
- TBX20: PMID 29394407
- GSK3B: PMID 17901358
- ACAA1B: PMID 26670611
- RSAD2: PMID 36071497
- UCP1: PMID 26670611
- SOD2: PMID 16105639, 16155095, 20304815, 21195081, 21284947
- IFNG: PMID 20938210, 3091246
- MIR17: PMID 36071497
- HOTTIP: PMID 36071497
- NFE2L2: PMID 28373008
- MIR1275: PMID 36071497
- MIR151A: PMID 36071497
- ROCK2: PMID 29394407
- MIR301A: PMID 36071497
- VWF: PMID 22352330
- PRL: PMID 18926768
- MIR20B: PMID 36071497
- SCD: PMID 26670611
- MIR29C: PMID 36071497
- MIR6794: PMID 36071497
- XAF1 (XIAP associated factor 1): PMID 36071497
- POR: PMID 36071497
- MIR590: PMID 36071497
- RAC1: PMID 16155095
- MIR326: PMID 36071497
- RMST: PMID 36071497
- NOS2: PMID 19168511
- MIR195: PMID 36071497
- SERPINE1: PMID 22352330
- SOX2-OT: PMID 36071497
- MIR125A: PMID 36071497
- MIR494: PMID 36071497
- REN: PMID 1647690, 20811386, 7034517
- CS: PMID 8922916
- TNNT2: PMID 12322705, 17698733
- HAND2: PMID 29394407
- APCS: PMID 16129801
- STAT3: PMID 36071497
- PLAT (plasminogen activator, tissue type): PMID 22352330
- ATP2A2: PMID 19776660
- CRYM: PMID 36071497
- CSF2: PMID 11732872
- NRIP1: PMID 22503866
- MIR766: PMID 36071497
- CFD: PMID 26670611
- MIR4428: PMID 36071497
- TLR2: PMID 29959987
- CAT: PMID 16105639
- MIR1268A: PMID 36071497
- DSTN (destrin, actin depolymerizing factor): PMID 29394407
- MIR484: PMID 36071497
- PPM1K: PMID 36071497
- MIR4497: PMID 36071497
- NR3C2 (nuclear receptor subfamily 3 group C member 2): PMID 15722665, 21321305
- MAP2K7: PMID 21284947
- PTPRF: PMID 28751527
- NPR1: PMID 20881240
- HIF1A: PMID 15732037
- MIR99B: PMID 36071497

Therapeutic target genes (9):
- ADIPOQ (adiponectin, C1Q and collagen domain containing): PMID 19367012, 26670611
- NRG1 (neuregulin 1): PMID 19801490
- PPP1R1A (protein phosphatase 1 regulatory inhibitor subunit 1A): PMID 20071777
- GCG (glucagon): PMID 7608802
- UCN2 (urocortin 2): PMID 16330704
- HSPB1 (heat shock protein family B (small) member 1): PMID 17481944
- NPPB (natriuretic peptide B): PMID 11136700, 11279304, 12628948, 15732037, 15860969
- GHRL (ghrelin and obestatin prepropeptide): PMID 20572026
- SIRT1 (sirtuin 1): PMID 24535859

Disease: Heart Failure
Identifier: MESH:D006333
